# YOHIMBINE

Organism: Homo sapiens
Source: DGIdb

Targets (14):
- HTR5A (5-hydroxytryptamine receptor 5A): inhibitor; GuideToPharmacology
- ADRA2A (adrenoceptor alpha 2A): inhibitor; DTC, GuideToPharmacology, PharmGKB, TEND, TTD, TdgClinicalTrial
- HTR1B (5-hydroxytryptamine receptor 1B): inhibitor; GuideToPharmacology
- HTR1D (5-hydroxytryptamine receptor 1D): inhibitor; GuideToPharmacology
- ADRA2C (adrenoceptor alpha 2C): inhibitor; GuideToPharmacology, PharmGKB, TEND, TdgClinicalTrial
- DRD1 (dopamine receptor D1): DTC
- HTR1A (5-hydroxytryptamine receptor 1A): inhibitor; GuideToPharmacology
- EHMT2 (euchromatic histone lysine methyltransferase 2): DTC
- HTR1E (5-hydroxytryptamine receptor 1E): inhibitor; GuideToPharmacology
- HTR7 (5-hydroxytryptamine receptor 7): inhibitor; GuideToPharmacology
- HTR1F (5-hydroxytryptamine receptor 1F): inhibitor; GuideToPharmacology
- CYP2D6 (cytochrome P450 family 2 subfamily D member 6 (gene/pseudogene)): PharmGKB
- ADRA2B (adrenoceptor alpha 2B): inhibitor; GuideToPharmacology, PharmGKB, TEND, TdgClinicalTrial
- HTR2B (5-hydroxytryptamine receptor 2B): inhibitor; GuideToPharmacology
